PMC6547541-13059 2019 1713 MOESM2 ESM.xlsx-Eig DN-Unnamed 62
Homo sapiens, Enrichr library Rummagene signatures

Study: PMC6547541
Set type: gene sets mined from supplementary tables of open-access papers
Resource: https://rummagene.com/

Labelled down (30):
- OVOL1 (ovo like transcriptional repressor 1)
- PRDM16 (PR/SET domain 16)
- PTPRH (protein tyrosine phosphatase receptor type H)
- RAF1 (Raf-1 proto-oncogene, serine/threonine kinase)
- RBPJ (recombination signal binding protein for immunoglobulin kappa J region)
- RHOD (ras homolog family member D)
- RIPK3 (receptor interacting serine/threonine kinase 3)
- RPS6KB2 (ribosomal protein S6 kinase B2)
- SH2D4A (SH2 domain containing 4A)
- SHANK2 (SH3 and multiple ankyrin repeat domains 2)
- SIPA1 (signal-induced proliferation-associated 1)
- SLC9A1 (solute carrier family 9 member A1)
- SMAD6 (SMAD family member 6)
- SMARCD1 (SWI/SNF related BAF chromatin remodeling complex subunit D1)
- SMO (smoothened, frizzled class receptor)
- SPTBN5 (spectrin beta, non-erythrocytic 5)
- SRPK1 (SRSF protein kinase 1)
- TK1 (thymidine kinase 1)
- TLR3 (toll like receptor 3)
- TPBG (trophoblast glycoprotein)
- TRAF4 (TNF receptor associated factor 4)
- TRPM4 (transient receptor potential cation channel subfamily M member 4)
- TST (thiosulfate sulfurtransferase)
- UBE2U (ubiquitin conjugating enzyme E2 U)
- VTN (vitronectin)
- WWC1 (WW and C2 domain containing 1)
- YAP1 (Yes1 associated transcriptional regulator)
- ZBTB7B (zinc finger and BTB domain containing 7B)
- ZFHX3 (zinc finger homeobox 3)
- ZFP36L1 (ZFP36 like 1 zinc finger CCCH-type)
